Organism: Sus scrofa
Source: Gene Ontology annotations
Aspect: molecular function
Evidence codes: IBA biological aspect of ancestor; IEA electronic annotation; ISS sequence or structural similarity

Genes annotated directly (5):
- NECTIN1: enables, ISS; IBA
- NECTIN3: enables, IBA
- VCAM1: enables, IBA; IEA
- NECTIN4: enables, IBA
- PVR: enables, IBA

Genes annotated directly: enables, IEA (5):
TMIGD1, NINJ1, CNTN2, CDH1, MIP

Further genes annotated to more specific terms (47):
- ITGB3 (integrin subunit beta 3)
- CLSTN3 (calsyntenin 3)
- EPCAM
- NRCAM
- CLSTN2 (calsyntenin 2)
- ITGAD (integrin subunit alpha D)
- CNTN4 (contactin 4)
- NFASC (neurofascin)
- ITGA11 (integrin subunit alpha 11)
- CNTN6 (contactin 6)
- LRRC4B (leucine rich repeat containing 4B)
- SVEP1 (sushi, von Willebrand factor type A, EGF and pentraxin domain containing 1)
- ITGA2B (integrin subunit alpha 2b)
- CD200 (CD200 molecule)
- NEXN (nexilin F-actin binding protein)
- MYOT (myotilin)
- CLDN9 (claudin 9)
- LRFN1 (leucine rich repeat and fibronectin type III domain containing 1)
- JAM3 (junctional adhesion molecule 3)
- PLAUR (plasminogen activator, urokinase receptor)
- ITGB2 (integrin subunit beta 2)
- GLDN (gliomedin)
- LRRC4 (leucine rich repeat containing 4)
- ITGA10 (integrin subunit alpha 10)
- DSCAM
- DSCAML1
- CD47 (CD47 molecule)
- LOC100517427
- CNTN1 (contactin 1)
- RPSA (ribosomal protein SA)
- LRRC4C (leucine rich repeat containing 4C)
- CHL1
- LINGO2 (leucine rich repeat and Ig domain containing 2)
- ITGA2 (integrin subunit alpha 2)
- ITGA1 (integrin subunit alpha 1)
- ITGB1 (integrin subunit beta 1)
- PAPLN (papilin, proteoglycan like sulfated glycoprotein)
- ITGAL (integrin subunit alpha L)
- BCAM
- CNTN5 (contactin 5)
- EMILIN1 (elastin microfibril interfacer 1)
- IGSF9 (immunoglobulin superfamily member 9)
- MADCAM1
- VTN (vitronectin)
- PLXNB3 (plexin B3)
- ESAM
- DAG1 (dystroglycan 1)

GO term: cell adhesion mediator activity
The binding by a cell-adhesion protein on a cell surface to an adhesion molecule on another cell surface or an external substrate, to mediate adhesion of the cell to the external substrate or to another cell.
Identifier: GO:0098631
Synonyms: cell adhesion molecule; protein binding involved in cell adhesion
Parent terms: is a cell adhesion molecule binding
Child terms with annotated genes: cell adhesion receptor activity (6); laminin receptor activity (3); cell-cell adhesion mediator activity (30); cell-matrix adhesion mediator activity (10)
